Organism: Mus musculus (genes given as human orthologs)
Source: Harmonizome dataset MPO Gene-Phenotype Associations
Set type: phenotype
Association: gene-phenotype associations from phenotyping studies of knockout mice
Measurement: association by various assays depending on phenotype

Genes (11):
ANXA6, ARRB1, FKBP1B, GATA5, IGF1, MMP9, NOS1, NOS3, PDC, PLAU, SLC8A1

Gene set: increased ventricle muscle contractility
greater than the normal ability of the heart ventricle muscle to shorten or to develop increased tension, often measured by ventricular ejection fraction volume (Mammalian Phenotype Ontology, MP_0005600)
Link: http://www.informatics.jax.org/searches/Phat.cgi?id=MP:0005600
